# dopamine binding

Organism: Rattus norvegicus
Source: Gene Ontology annotations
Aspect: molecular function
Evidence codes: IBA biological aspect of ancestor; IDA direct assay; IEA electronic annotation; IMP mutant phenotype; IPI physical interaction; ISO sequence orthology

Binding to dopamine, a catecholamine neurotransmitter formed by aromatic-L-amino-acid decarboxylase from 3,4-dihydroxy-L-phenylalanine.

Genes annotated directly (7):
- Slc6a3 (solute carrier family 6 member 3): enables, IEA; ISO
- Drd2 (dopamine receptor D2): enables, IMP PMID:17174299; IEA; ISO
- Drd5 (dopamine receptor D5): enables, ISO
- Drd4 (dopamine receptor D4): enables, IDA PMID:15448188; IPI with dopamine PMID:8078498; ISO
- Gpr143 (G protein-coupled receptor 143): enables, IEA; IBA; ISO
- Drd1 (dopamine receptor D1): enables, IMP PMID:27483345; ISO
- Th (tyrosine hydroxylase): enables, IPI with dopamine PMID:15639226

Identifier: GO:0035240
Parent terms: is a cation binding; is a catecholamine binding
